mitochondrial respiratory chain complex IV assembly
Canis lupus familiaris, Gene Ontology annotations

The aggregation, arrangement and bonding together of a set of components to form respiratory chain complex IV (also known as cytochrome c oxidase) in the mitochondrial inner membrane.

Identifier: GO:0033617
Synonyms: mitochondrial cytochrome c oxidase assembly; mitochondrial cytochrome c oxidase complex assembly
Parent terms: is a respiratory chain complex IV assembly; is a mitochondrial respiratory chain complex assembly
Aspect: biological process
Evidence codes: IBA biological aspect of ancestor; IEA electronic annotation

Genes annotated directly: involved in, IEA (13):
- BCS1L (BCS1 homolog, ubiquinol-cytochrome c reductase complex chaperone)
- CEP89 (centrosomal protein 89)
- CMC1 (C-X9-C motif containing 1)
- COA1 (cytochrome c oxidase assembly factor 1)
- COA7 (cytochrome c oxidase assembly factor 7)
- COA8 (cytochrome c oxidase assembly factor 8)
- COX11 (cytochrome c oxidase copper chaperone COX11)
- COX20 (cytochrome c oxidase assembly factor COX20)
- FASTKD3 (FAST kinase domains 3)
- SURF1 (SURF1 cytochrome c oxidase assembly factor)
- TIMM21 (translocase of inner mitochondrial membrane 21)
- TMEM223 (transmembrane protein 223)
- UQCC6 (ubiquinol-cytochrome c reductase complex assembly factor 6)

Genes annotated directly: involved in, IBA; IEA (8):
- COX17 (cytochrome c oxidase copper chaperone COX17)
- LOC100688040 (protein PET117 homolog, mitochondrial)
- COX16 (cytochrome c oxidase assembly factor COX16)
- SCO1 (synthesis of cytochrome C oxidase 1)
- SCO2 (synthesis of cytochrome C oxidase 2)
- A0A8I3Q729
- COX18 (cytochrome c oxidase assembly factor COX18)
- A0A8I3NF47

Genes annotated directly: involved in, IEA; IBA (5):
CCDC56 SMIM20 COA4 LOC611528 A0A8I3PDY2
